# aplasia/hypoplasia of the optic nerve

Organism: Homo sapiens
Source: Harmonizome dataset HPO Gene-Disease Associations
Set type: phenotype
Association: gene-phenotype associations by mapping disease genes to disease phenotypes
Measurement: association by data aggregation

Genes (28):
SNAP29, PAX6, LHX4, SCN8A, GDF6, ELP4, SALL4, PROKR2, DDHD2, GDF3, PROP1, HESX1, B3GALNT2, OTX2, POMT1, LHX3, ALDH1A3, FGFR1, CASK, TUBA8, CRPPA, GALNTL5, SOX3, SOX2, WNT3,
POU1F1, GLI2, PTF1A

Link: http://compbio.charite.de/hpoweb/showterm?id=HP:0008058
